GO term: Rab GDP-dissociation inhibitor activity
Species: Mus musculus
Database: Gene Ontology annotations
Description: Prevents the dissociation of GDP from the small GTPase Rab, thereby preventing GTP from binding.
Identifier: GO:0005093
Parent terms: is a GDP-dissociation inhibitor activity
Aspect: molecular function
Evidence codes: IBA biological aspect of ancestor; IEA electronic annotation; ISO sequence orthology; ISS sequence or structural similarity

Genes annotated directly (2):
- Gdi1 (GDP dissociation inhibitor 1): enables, IEA; ISS; IBA; ISO
- Gdi2 (GDP dissociation inhibitor 2): enables, IEA; IBA; ISO
